Gene list: PMC7359476-12951 2020 654 MOESM1 ESM.docx-3-Up-regulation 1
Species: Homo sapiens
Database: Enrichr library Rummagene signatures
Study: PMC7359476
Set type: gene sets mined from supplementary tables of open-access papers
Resource: https://rummagene.com/

Labelled up (24):
ACTR2, AHCY, CHKA, CKB, DST, ERBB3, FCGR3A, FCGR3B, HPN, KHSRP, MAPK14, P4HB, PLIN2, PRKCQ, RAD21, RBP4, RCN1, SLC25A4, SOX4, ST7, TK1, TYMS, UBE2C, ZFP36
